neuropeptide catabolic process (GO:0010813)
Homo sapiens, miEAA, GO Annotations indirect mature

microRNAs (1):
- hsa-miR-124-3p
